# EPI-2298-1 (BRAF)

Organism: Homo sapiens
Source: Harmonizome dataset NURSA Protein Complexes
Set type: protein complex
Association: protein-protein complex associations by identification of protein in complex recovered using IP-MS
Measurement: protein complex by immuno-precipitation followed by mass spectrometry

Genes (221):
ARAF, ACTB, VCP, CCT2, DDB1, CYP4F22, RBBP7, SEPTIN7, CLTCL1, TLK1, RAVER1, FUBP1, RBBP4, GAPDH, YWHAZ, RUVBL1, MIF, TPR, SPDYC, RARS1, SPTAN1, ATP5F1B, SRP9, BLMH, HLTF,
SNRPD3, YWHAG, OXSR1, TUBA1C, CCT8, LMNA, PCBP3, PGAM4, DDIT4, HSPA8, TUBAL3, ATP5F1A, OLA1, HNRNPU, RPS9, EIF4A3, PGK1, EMSY, DDX5, TRIM28, YWHAH, DDX17, GTF3C3, FARSA, FEN1,
TUBA3E, HSPA6, ESCO2, TUBB4B, TUBB7P, H2AC7, NDRG1, RPS16, EEF2, MATR3, MCF2L2, HNRNPM, IPO5, NUMA1, TRIP13, TOP2A, PKM, ANXA1, RAB11A, NPM1, ENO1, TPI1, KHSRP, TXN, CCT4,
RPL11, TAGLN2, SMARCE1, RPS24, MYH9, FUS, NIBAN2, VIM, LOC100133683, PABPC4, POLE, H2AZ2, PCBP2, RPL6, TUBA4A, TBR1, MAD2L1, ANXA5, SCAF4, TUBB, PHB1, RFC2, CLTC, RPS2, EFTUD2,
SKP1, ANLN, RPLP1, SERPINB4, TCP1, PKP3, RPL18, VCAN, TUBB6, EEF1G, CNOT1, MYH10, HSP90AA1, PARP1, HSPA1A, TKT, RACGAP1, TMEM109, EXOSC6, HSPA2, HNRNPK, HSPA1L, ALPI, H2BC13, DNM2,
H2BC10, NOLC1, UBA1, PRKDC, SERPINB5, FHL3, U2AF2, EEF1A2, SEPTIN9, H1-6, RIF1, DCD, HSPA1B, ALDOA, HSPB1, S100A11P1, DNM1L, SF3A1, POLDIP3, JUP, UBQLN1, DDX3Y, PDCD6, PCBP1, CCT7,
CCT5, YWHAQ, HNRNPA2B1, UBQLN4, RPL7, EZR, MTA3, SEPTIN2, API5, CCT3, PKP1, BRAF, RPL13, CCT6A, XRCC6, HSP90B1, YWHAB, FLG2, ACTG1, PRAMEF2, CBR1, MYL12B, PTBP1, EVPL, FLNA,
SLC25A31, DSP, ACTG2, MAD1L1, PLIN3, RUVBL2, SMARCC2, RAN, XPO1, RCN1, ASPRV1, TARDBP, GTF2I, UNK, NACA, S100A9, CSTA, GCN1, HRNR, LDHA, ARHGAP10, EEF1A1, DSG1, VDAC1, EIF4A1,
ANXA4, HSP90AB1, HSPA5, JMJD7-PLA2G4B, H4C1, PRDX1, RPLP0, PHGDH, FASN, HCFC1, EIF4A2, TLK2, ACTL6A, IARS1, AHNAK, CUTA, EML4, TUBB2A, SMC2, ANXA2, YWHAE
